# Serum cholesterol raised

Organism: Homo sapiens
Source: Enrichr library DisGeNET
Set type: genes associated with a disease
Resource: https://www.disgenet.org

Genes (29):
ABCG5, ABCG8, APOB, APOC3, APOE, APTX, CAV1, CETP, COG4, CYP27A1, CYP7A1, DEAF1, DGAT1, DYRK1B, FLII, IQSEC2, JAG1, LDLR, LDLRAP1, LIPA, LMNA, LPL, OCRL, PCSK9, PHKA2,
RAI1, RSPO1, SLC25A13, TTPA
